TNFR1-induced Proapoptotic Signaling R-HSA-5357786
Homo sapiens, Enrichr library Reactome 2022

Set type: genes taking part in a curated pathway
Resource: https://reactome.org/download-data

Genes (13):
- OTUD7B (OTU deubiquitinase 7B)
- USP25 (ubiquitin specific peptidase 25)
- TNF (tumor necrosis factor)
- USP4 (ubiquitin specific peptidase 4)
- TANK (TRAF family member associated NFKB activator)
- TNFRSF1A (TNF receptor superfamily member 1A)
- USP2 (ubiquitin specific peptidase 2)
- TRADD (TNFRSF1A associated via death domain)
- CYLD (CYLD lysine 63 deubiquitinase)
- RIPK1 (receptor interacting serine/threonine kinase 1)
- TNFAIP3 (TNF alpha induced protein 3)
- CASP8 (caspase 8)
- FADD (Fas associated via death domain)
